Organism: Canis lupus familiaris
Source: Gene Ontology annotations
Aspect: molecular function
Evidence codes: IEA electronic annotation

Genes annotated directly (2):
- KYAT1 (kynurenine aminotransferase 1): enables, IEA
- KYAT3 (kynurenine aminotransferase 3): enables, IEA

GO term: cysteine-S-conjugate beta-lyase activity
Catalysis of the reaction: S-substituted L-cysteine + H2O = a thiol + NH4+ + pyruvate.
Identifier: GO:0047804
Synonyms: cysteine-S-conjugate b-lyase activity
Parent terms: is a carbon-sulfur lyase activity
